Organism: Caenorhabditis elegans
Source: WormEnrichr library GO Cellular Component AutoRIF Predicted zscore
Set type: genes predicted for the term from their co-expression with genes already linked to it

Genes (200):
evl-14, C01G6.3, atm-1, ergo-1, lin-13, swan-1, dscc-1, citk-1, top-2, rbr-2, cec-8, set-21, hel-1, zen-4, Y48G1C.8, emb-5, hcp-6, rgr-1, tlk-1, nrd-1, gei-6, cdt-1, F54D5.5, set-2, wdr-5.1,
let-526, mep-1, div-1, efl-1, C35E7.5, lin-15B, T26C12.3, lsd-1, tba-1, wnk-1, pcn-1, R09F10.3, skp-1, C50F2.2, sys-1, plk-1, swsn-2.2, mis-12, sup-17, set-16, apc-17, sur-2, ced-4, ZK1053.4, nrde-3,
mtm-3, lin-54, bltp-2, smc-4, fbxc-51, ubr-5, rig-4, nfi-1, hrpr-1, C41D11.3, cdh-4, ulp-2, ani-1, ced-9, scc-1, snpc-4, ppm-1.D, cyk-4, cbp-1, gon-4, cnt-2, pqn-59, dcap-2, pis-1, sftb-1,
spat-3, adr-1, trr-1, ccar-1, rad-54.L2, coh-1, mcm-10, jmjd-2, lag-1, dpy-28, pqn-65, jhdm-1, snrp-200, F44F1.6, pkn-1, xpo-1, rif-1.1, bmk-1, smrd-1, scc-3, npp-21, brf-1, pbrm-1, swsn-9, mig-14,
athp-2, mcd-1, lin-65, noca-1, lin-35, cam-1, inx-3, isw-1, mcm-4, sdc-1, T07F8.4, unc-40, unc-71, npp-10, cdc-5L, cht-1, him-1, cfp-1, pig-1, tres-1, mes-4, dpy-21, ccr-4, ama-1, gfl-1,
tim-1, cya-1, sin-3, chd-7, pole-1, fcd-2, EEED8.15, sex-1, sop-2, F16B12.6, dsh-2, spdl-1, spt-5, mcm-3, swsn-6, cdl-1, W05H9.2, baz-2, taf-3, bet-2, citk-2, ztf-18, gei-4, hrpa-1, mrg-1,
knl-2, apr-1, dpy-26, ddx-17, capg-1, cfim-2, attf-2, cdc-25.2, swsn-4, pola-1, mcm-7, hlh-2, orc-4, smc-3, cec-5, spr-5, lsy-12, lin-53, amx-1, swsn-1, kle-2, asd-1, F12F6.1, pcmd-1, F28H6.4,
panl-3, hrpf-2, Y77E11A.7, edc-4, htz-1, npp-3, teg-4, alg-2, swsn-7, ccep-97, phf-10, tam-1, lex-1, mig-38, chd-3, dpff-1, icp-1, prp-8, mab-20, chdp-1, let-418, taf-1, npp-8, hsr-9, pqe-1

Gene list: nuclear chromatin (GO:0000790)
